# cyclic nucleotide-dependent protein kinase activity

Organism: Homo sapiens
Source: Harmonizome dataset GO Molecular Function Annotations 2015
Set type: molecular function

Catalysis of the reaction: ATP + a protein = ADP + a phosphoprotein. This reaction requires the presence of a cyclic nucleotide. (Gene Ontology, GO_0004690)

Genes (9):
- PRKACG (protein kinase cAMP-activated catalytic subunit gamma)
- PRKAA1 (protein kinase AMP-activated catalytic subunit alpha 1)
- PRKACB (protein kinase cAMP-activated catalytic subunit beta)
- PRKX (protein kinase cAMP-dependent X-linked catalytic subunit)
- PRKG2 (protein kinase cGMP-dependent 2)
- PRKACA (protein kinase cAMP-activated catalytic subunit alpha)
- AKAP13 (A-kinase anchoring protein 13)
- PRKG1 (protein kinase cGMP-dependent 1)
- PRKAG1 (protein kinase AMP-activated non-catalytic subunit gamma 1)

Link: http://amigo.geneontology.org/amigo/term/GO:0004690
